mRNA surveillance defective WBPhenotype:0001538
Caenorhabditis elegans, WormEnrichr library Phenotypes WormBase 2018

Set type: genes associated with a phenotype

Genes (114):
smn-1 pdcd-2 nhr-61 T25G3.3 B0250.3 let-716 rps-12 rpl-23 znf-236 smg-8 ubc-7 rrp-8 fat-7 rrsr-1 rpl-8 cars-1 rpac-40 ruvb-2 garr-1 Y77E11A.7 B0280.9 rpl-17 rpl-9 pbs-2 ncbp-1
str-219 trd-1 H06I04.3 B0250.7 sars-2 K12H4.3 fath-1 pept-3 Y75B8A.7 rpl-7A rps-21 adsl-1 snrp-3 nola-3 rpc-2 R10H10.7 pqn-41 rpoa-12 utp-14 rpac-19 sknr-1 emb-9 haps-1 nst-1 byn-1
exos-7 F42C5.9 smg-6 vps-36 ZK1127.4 E02H1.1 Y61A9LA.10 exos-3 F26E4.4 Y44F5A.1 tsr-1 rps-15A smg-3 vha-17 eif-1.A smg-2 Y92H12BL.1 T07A9.14 nol-16 rpl-36A ruvb-1 F10E9.4 tag-151 dhcr-7 smgl-1
rps-17 rpl-5 cyn-12 Y73B3A.18 Y49F6B.2 rplp-0 rnp-6 rps-24 eat-6 C25A1.16 nbs-1 F27C1.3 smg-5 eif-1 pigb-1 glp-4 egl-45 C23G10.2 rpl-37.2 F57B10.8 ctps-1 acdh-4 smg-1 Y45F10D.7 rps-2
spcs-1 F31D4.2 C48B6.2 smg-4 F10E9.5 rpl-37.1 rha-2 smgl-2 popl-1 let-611 rps-28 rpl-18 rps-5 K01A6.4
